Organism: Mus musculus
Source: singleCellBase
Tissue: Thymocyte

Markers, PMID 31792212 (8):
- Aire (autoimmune regulator)
- H2-Aa (histocompatibility 2, class II antigen A, alpha)
- Il25 (interleukin 25)
- Itga6 (integrin alpha 6)
- L1cam (L1 cell adhesion molecule)
- Ly6a (lymphocyte antigen 6 family member A)
- Ly6d (lymphocyte antigen 6 family member D)
- Pigr (polymeric immunoglobulin receptor)

Markers, PMID 31792212 (3):
- Cldn4 (claudin 4)
- Cldn3 (claudin 3)
- Plet1 (placenta expressed transcript 1)

Cell type: Epithelial cells, Thymocyte
Subtypes: Medullary thymic Epithelial cells (mTEC); TEC (thymic Epithelial cells) progenitors
Papers: Myc controls a distinct transcriptional program in fetal thymic epithelial cells that determines thymus growth
